Organism: Homo sapiens
Source: Probes & Drugs

Targets (41):
- ABCB1 (ATP binding cassette subfamily B member 1): biochemical pActivity 4.8
- ABCB11 (ATP binding cassette subfamily B member 11): biochemical pActivity 4.41
- ADORA3 (adenosine A3 receptor): biochemical pActivity 4.72
- ADRA1A (adrenoceptor alpha 1A): cellular pActivity 8.48
- ADRA2A (adrenoceptor alpha 2A): biochemical pActivity 6.04
- BCHE (butyrylcholinesterase): biochemical pActivity 5.13
- CHRM1 (cholinergic receptor muscarinic 1): antagonist; biochemical pActivity 6.4; cellular pActivity 6.72
- CHRM2 (cholinergic receptor muscarinic 2): antagonist; biochemical pActivity 6.23
- CYP1A2 (cytochrome P450 family 1 subfamily A member 2): biochemical pActivity 5.95
- CYP2D6 (cytochrome P450 family 2 subfamily D member 6 (gene/pseudogene)): biochemical pActivity 6.25
- DRD1 (dopamine receptor D1): antagonist; biochemical pActivity 7.77
- DRD2 (dopamine receptor D2): antagonist; biochemical pActivity 8.55; drug target
- DRD3 (dopamine receptor D3): biochemical pActivity 8.52
- GMNN (geminin DNA replication inhibitor): biochemical pActivity 4.95
- HDAC6 (histone deacetylase 6): biochemical pActivity 5.43
- HRH1 (histamine receptor H1): biochemical pActivity 7.28
- HTR1A (5-hydroxytryptamine receptor 1A): biochemical pActivity 6.18
- HTR2B (5-hydroxytryptamine receptor 2B): antagonist
- KCNH2 (potassium voltage-gated channel subfamily H member 2): biochemical pActivity 5.46
- KMT2A (lysine methyltransferase 2A): biochemical pActivity 5.25
- LEF: biochemical pActivity 4.8
- LMNA (lamin A/C): biochemical pActivity 4.88
- MAPK1 (mitogen-activated protein kinase 1): biochemical pActivity 4.6
- MAPT (microtubule associated protein tau): biochemical pActivity 4.55
- MEN1 (menin 1): biochemical pActivity 5.25
- MTOR (mechanistic target of rapamycin kinase): cellular pActivity 4.66
- NPSR1 (neuropeptide S receptor 1): biochemical pActivity 4.9
- OPRM1 (opioid receptor mu 1): biochemical pActivity 5.71
- PDR5: biochemical pActivity 5.31
- PMP22 (peripheral myelin protein 22): biochemical pActivity 4.57
- PSMA6 (proteasome 20S subunit alpha 6): biochemical pActivity 5.11
- REP: biochemical pActivity 5.19
- SIGMAR1 (sigma receptor chaperone 1): biochemical pActivity 6.22
- SLC6A2 (solute carrier family 6 member 2): biochemical pActivity 6.97
- SLC6A3 (solute carrier family 6 member 3): biochemical pActivity 5.36
- SLC6A4 (solute carrier family 6 member 4): biochemical pActivity 7.08
- TBXA2R (thromboxane A2 receptor): cellular pActivity 4.88
- THPO (thrombopoietin): biochemical pActivity 4.8
- TP53 (tumor protein p53): biochemical pActivity 4.7
- TPR (translocated promoter region, nuclear basket protein): biochemical pActivity 4.52
- TSHR (thyroid stimulating hormone receptor): biochemical pActivity 4.4

Compound: TRIFLUPROMAZINE
